Sp9 (trans-acting transcription factor 9)
Mus musculus, TFLink, small-scale evidence

Targets (1):
- Fgf8 (fibroblast growth factor 8): chromatin immunoprecipitation assay, inferred by curator [GTRD, TRRUST]; PMID 15358670, 29087512, 27924024
